# leukotriene B4 catabolic process

Organism: Rattus norvegicus
Source: Gene Ontology annotations
Aspect: biological process
Evidence codes: IBA biological aspect of ancestor; IDA direct assay; ISO sequence orthology

The chemical reactions and pathways resulting in the breakdown of leukotriene B4, a leukotriene composed of (6Z,8E,10E,14Z)-eicosatetraenoic acid having (5S)- and (12R)-hydroxy substituents.

Genes annotated directly (4):
- Cyp4f1 (cytochrome P450, family 4, subfamily f, polypeptide 1): involved in, IDA PMID:10486137; IDA PMID:14634044; IBA
- Cyp4f18 (cytochrome P450, family 4, subfamily f, polypeptide 18): involved in, IBA; ISO
- Cyp4f4 (cytochrome P450, family 4, subfamily f, polypeptide 4): involved in, IDA PMID:14634044; IDA PMID:9344476; IBA
- Cyp4f40 (cytochrome P450, family 4, subfamily f, polypeptide 40): involved in, IBA

Identifier: GO:0036101
Synonyms: leukotriene B4 breakdown; leukotriene B4 catabolism; leukotriene B4 degradation; LTB4 catabolism
Parent terms: is a leukotriene catabolic process; is a leukotriene B4 metabolic process; is a long-chain fatty acid catabolic process; is a icosanoid catabolic process
